Organism: Homo sapiens
Source: ChEA3 tissue library, retina
Content: genes co-expressed with the factor in samples of this tissue

Co-expressed genes (300):
TMEM216 TMEM69 INTS9 SMYD5 METTL18 ZNF691 EIF2B5 TMEM254 GCSHP5 ACRBP DXO ZKSCAN4 CCDC167 TMEM60 PRUNE1 ZNF212 PYGO2 COMMD2 MAD2L1BP PUS3 CLYBL RP4-740C4.5 KRTCAP3 TBPL1 GPANK1
ZNF32 GPX7 MAP6D1 RMI1 TATDN2 GPR27 THYN1 POMZP3 BEST4 EIF3H SEMA4G AAAS ANAPC13 ZBTB5 ASTE1 MRPL44 AC008810.1 AL135745.1 STOX1 OR7E14P RFESD COPZ1 AGBL5 CFAP90 B4GALT3
PMS2P1 IFT122 PLGRKT FNTB PEX11B RP4-657E11.10 PIGF GNPAT NTAQ1 KYAT3 RBM4 RWDD3 FKBPL ESD IFTAP HACL1 MTERF3 RP11-572P18.1 RNF5 KLHDC10 ENO4 UBE2R2 MSTO1 ATP5MC2 TSPAN11
C8orf48 TBC1D13 MMP21 NFYC WARS2 RP11-677M14.5 PRMT6 BRF2 UQCC6 SLC37A4 FAM241B ARMH1 USP21 ARL9 C1orf50 VPS52 RP11-453E17.3 TMEM81 DRAM2 GTF2B HADH KCND2 CYCSP34 TRAM1L1 VPS26B
RP11-468E2.1 HTR2B INTS15 SDHAF3 HCRTR2 ALG6 TAF11 COX7A2L ATP2C1 GABARAP ZCCHC3 LETMD1 POLR1H SLC35A1 CS MORN4 ZNF322 IL11RA AQP11 TMEM135 JAGN1 BTF3L4P2 MMS19 THAP12 ZDHHC4
APOM TCP1 KLHDC8B DESI2 CEL FAHD2B HSD17B8 ENOX1 SLC29A3 ANXA9 STYXL1 SS18L2 NUS1P2 RP11-79D8.2 C1orf226 ELMOD2 PARS2 CCDC121 AKR7A3 PCDHGA3 TBC1D14 ATG4C SMIM19 PPP2R3C FADS1
LMO1 ZNF517 EEFSEC MYCL SLC25A13 NDUFS3 YIPF1 RP11-611L7.2 DELE1 EIF3E NDUFAF4 CHKA GLDC PLPP6 RAMACL RBP1 SPATA24 VDAC3 ELP1 TMEM258 ZNF165 PXMP2 DIABLO FBXO10 TMEM42
ZSCAN16 OSBPL11 KRABD1 POP5 GDF11 EBAG9 TIMM9 VPS72 RP11-62J1.3 RP11-111K18.1 DPM2 RPL30 ACAD8 TMEM128 RPL37A RPRM RBIS IDH1 NDUFS4 ZFP69 KGD4 CYB561D1 SRSF8 E2F6 YAE1
RARS2 QARS PPP1R11 H3P16 ASPRV1 COX7C SETDB1 LUZP6 GNPDA1 ARV1 TIMM8B WDSUB1 RPL32 SSR2 RTRAF GDI2 ZNF2 MEST TMEM14A NARS2 RPL24 COMMD6 ACTR10 TDRP PBX3
RPL39 YEATS4 CABCOCO1 LRRC20 EPHX3 NSUN7 TZMP1 FCF1P2 NUDT5 CTD-2369P2.12 CSPG5 MTRES1 ETNK2 RP11-43P8.2 COQ4 SLC5A6 ASB12 CERS6 PPP2R5D LPCAT3 SF3B6 TTLL4 CHST10 DMAC1 AP4M1
THNSL1 SURF1 GPATCH3 ABHD14A-ACY1 TMEM86A KATNA1 MINDY4 RTKN RBMXL1 GTF3A CCDC74A TOMM6 PEX5 THTPA RXRB ADAM1B RWDD2A MSTO2P ACTR8 LSM2 AC011043.1 TBC1D30 FUOM PCDHGA4 CREB3L4
RP11-281O15.7 DALRD3 POMT1 DYNLT1 LYSET CNIH1 BMP8B ZNF511-PRAP1 NCOA4 CTC-455F18.3 UBE2E3 ZNF853 HMGB1P35 MED7 FANCF FAAH BRK1 CNNM3 TOP6BL RSPH9 RP11-91P24.1 OXER1 GNG5 SQLE AXIN2

Transcription factor: ZBTB9 (zinc finger and BTB domain containing 9)
